Impacted tooth
Homo sapiens, Human Phenotype Ontology gene annotations

A tooth that has not erupted because of local impediments (overcrowding or fibrous gum overgrowth).

Identifier: HP:0011079
Synonyms: Retained tooth
Parent terms: is a Eruption failure
Child terms with annotated genes: Multiple impacted teeth (5)

Genes with this phenotype in their diseases (5):
- FAM20A (FAM20A golgi associated secretory pathway pseudokinase): Enamel-renal syndrome (ORPHA:1031, frequent)
- LMNA (lamin A/C): Hutchinson-Gilford progeria syndrome (ORPHA:740, occasional)
- IKBKG (inhibitor of nuclear factor kappa B kinase regulatory subunit gamma): Incontinentia pigmenti (ORPHA:464, occasional)
- CDH11 (cadherin 11): Elsahy-Waters syndrome (OMIM:211380, 1/2)
- ZMPSTE24 (zinc metallopeptidase STE24): Hutchinson-Gilford progeria syndrome (ORPHA:740, occasional)

Further genes annotated to more specific terms (4):
FLNA, HOXD13, PTH1R, SH3BP2
